GO term: positive regulation of mast cell cytokine production
Species: Bos taurus
Database: Gene Ontology annotations
Description: Any process that activates or increases the frequency, rate, or extent of mast cell cytokine production.
Identifier: GO:0032765
Synonyms: up regulation of mast cell cytokine production; up-regulation of mast cell cytokine production; upregulation of mast cell cytokine production
Parent terms: is a regulation of mast cell cytokine production; is a positive regulation of myeloid leukocyte cytokine production involved in immune response
Regulates: positively regulates mast cell cytokine production
Aspect: biological process
Evidence codes: IEA electronic annotation; ISS sequence or structural similarity

Genes annotated directly (2):
- NR4A3 (nuclear receptor subfamily 4 group A member 3): involved in, IEA
- KIT (KIT proto-oncogene, receptor tyrosine kinase): involved in, ISS
